# regulation of translational initiation by tRNA modification

Organism: Xenopus tropicalis
Source: Gene Ontology annotations
Aspect: biological process
Evidence codes: IEA electronic annotation

A process in which translation initiation is regulated by post-translation modifications of a tRNA molecule.

Genes annotated directly (1):
- alkbh1 (alkB homolog 1, histone H2A dioxygenase): acts upstream of or within, IEA

Identifier: GO:1990983
Parent terms: is a tRNA modification; is a regulation of translational initiation
